# Dysgammaglobulinemia

Organism: Homo sapiens
Source: Harmonizome dataset DISEASES Text-mining Gene-Disease Association Evidence Scores 2025
Set type: disease
Association: gene-disease associations from automated text-mining of biomedical literature
Measurement: association by text-mining

A selective immunoglobulin deficiency disease that is caused by a reduction in some types of gamma globulins. (Human Disease Ontology, DOID_11702)

Genes (146):
SH2D1A, SLAMF1, SLAMF6, LY9, TNFRSF13B, CLEC16A, CD84, XIAP, CD4, CD8A, MAGT1, DEXI, CD244, LRBA, SH2D1B, STXBP2, CD27, CD19, TOR1A, DOCK8, UNC13D, STX11, ITK, BTK, PIGR,
DCLRE1C, CD40LG, CORO1A, CD48, NIPAL3, ICOS, NIPAL2, TNFRSF25, TGM2, IKZF1, NIPAL1, CR2, WAS, RAG1, AIRE, HLA-DQA1, SLAMF9, LYST, STK4, HLA-DQB1, RAG2, IKBKG, SLAMF7, CXCR5, TNFRSF13C,
FYN, CD70, NIPAL4, CAVIN1, RAB27A, ADA2, DOK2, IFIH1, CARD11, SEC31B, PLCG1, PLCG2, IL2, IL2RG, DNHD1, NIPA2, ZNF341, KLRK1, ZAP70, PGM3, MSH5, HLA-DRB1, NOD2, HLA-DQA2, CTPS1,
CD40, CTLA4, FOXP3, FHL2, NHEJ1, PRF1, GATA2, PROB1, CD28, HLA-B, IFNG, ZBTB24, IL4, FCGR3B, IL21R, ARPC1B, FCGR3A, PIK3R1, FOXN1, LIG4, IL10, LCK, SLAMF8, AMBRA1, RASGRP1,
NCAM1, TNF, PRDM1, PTPN11, DOCK2, TTC7A, NFKB1, STAT3, JAK3, LAT, AICDA, STXBP6, IL6, ADA, CD2, CAMLG, PTPRC, VWA7, RIPK2, RFXANK, STAT1, EDAR, HIRA, STAT5B, CARMIL2,
SRC, DAPP1, ATM, NTN5, SERPINA9, AHI1, PLEK, CD38, ATG13, CD247, FCAR, GPR149, VAV1, EDARADD, C22orf42, CD81, NFKB2, RAC2, MALT1, FASLG, TNFSF13B
